Set: Nuclear lamina
Species: Homo sapiens
Database: Enrichr library Jensen COMPARTMENTS
Set type: proteins located in a subcellular compartment
Resource: http://compartments.jensenlab.org/

Genes (9):
CASK, HLCS, LMNA, LMNB1, LMNB2, NARF, NUP35, STX1B, SUV39H1
